Gene list: positive regulation of interleukin-8 biosynthetic process
Species: Homo sapiens
Database: Harmonizome dataset GO Biological Process Annotations 2015
Description: Any process that activates or increases the frequency, rate or extent of the chemical reactions and pathways resulting in the formation of interleukin-8. (Gene Ontology, GO_0045416)
Link: http://amigo.geneontology.org/amigo/term/GO:0045416
Set type: biological process

Genes (8):
- TLR4 (toll like receptor 4)
- TLR7 (toll like receptor 7)
- BCL10 (BCL10 immune signaling adaptor)
- TNF (tumor necrosis factor)
- ELANE (elastase, neutrophil expressed)
- APOA2 (apolipoprotein A2)
- PRG3 (proteoglycan 3, pro eosinophil major basic protein 2)
- TLR8 (toll like receptor 8)
